Organism: Homo sapiens
Source: miEAA, NPInter mature

microRNAs (2):
- hsa-miR-1229-3p
- hsa-miR-328-3p

microRNA set: SNX12
